regulation of phenotypic switching (GO:1900239)
Rattus norvegicus, miEAA, GO Annotations indirect mature

microRNAs (2):
rno-miR-9a-5p, rno-miR-145-5p
